Organism: Canis lupus familiaris
Source: Gene Ontology annotations
Aspect: biological process
Evidence codes: IBA biological aspect of ancestor; IEA electronic annotation; ISS sequence or structural similarity

Genes annotated directly (2):
- MYH9 (myosin heavy chain 9): involved in, IEA; ISS
- VEGFA (vascular endothelial growth factor A): involved in, ISS

Genes annotated directly: involved in, IBA; IEA (22):
- A0A8I3RUT4
- AMOT (angiomotin)
- AMOTL2 (angiomotin like 2)
- ANGPT2 (angiopoietin 2)
- APOLD1 (apolipoprotein L domain containing 1)
- CALCRL (calcitonin receptor like receptor)
- CD93 (CD93 molecule)
- EPHB4 (EPH receptor B4)
- ITGA2B (integrin subunit alpha 2b)
- ITGA5 (integrin subunit alpha 5)
- ITGAV (integrin subunit alpha V)
- LOC111093726 (uncharacterized LOC111093726)
- MMRN2 (multimerin 2)
- PDGFRB (platelet derived growth factor receptor beta)
- PTPRB (protein tyrosine phosphatase receptor type B)
- RAMP2 (receptor activity modifying protein 2)
- RASIP1 (Ras interacting protein 1)
- SCG2 (secretogranin II)
- SOX17 (SRY-box transcription factor 17)
- SOX18 (SRY-box transcription factor 18)
- TBX4 (T-box transcription factor 4)
- TMEM201 (transmembrane protein 201)

Genes annotated directly: involved in, IEA (46):
ROBO4 ACVRL1 GJA5 JAM3 NDNF PDCL3 EPHB1 NRCAM EIF2AK3 MINAR2 FBN1 EGF HOXA3 EDNRA GNAI2 TGFBI ADM2 GDF2 SERPINE1 NPPC AMOTL1 RAMP1 TEK SLC31A1 HEY1
NRP2 ACKR3 LEPR KDR SAT1 HOXA7 FLT4 C1GALT1 CALD1 RASA1 HOXB13 MED1 NRP1 NUCLEOLIN ESM1 PLXND1 EPHB2 BMPR1A THY1 LEP EPHB3

Genes annotated directly: involved in, IBA (10):
PKNOX1 ANGPT1 BCAM PDGFA MEIS1 S1PR1 MCAM EPHA2 EPAS1 COL18A1

Further genes annotated to more specific terms (44):
- ADGRA2 (adhesion G protein-coupled receptor A2)
- ADIPOR2 (adiponectin receptor 2)
- ADTRP (androgen dependent TFPI regulating protein)
- BMP4 (bone morphogenetic protein 4)
- BMPER (BMP binding endothelial regulator)
- CD34 (CD34 molecule)
- CDH13 (cadherin 13)
- CDH5 (cadherin 5)
- COL4A1 (collagen type IV alpha 1 chain)
- DLL4 (delta like canonical Notch ligand 4)
- E2F7 (E2F transcription factor 7)
- E2F8 (E2F transcription factor 8)
- EGR3 (early growth response 3)
- EHD4 (EH domain containing 4)
- ENG (endoglin)
- FLT1 (fms related receptor tyrosine kinase 1)
- GATA2 (GATA binding protein 2)
- GPLD1 (glycosylphosphatidylinositol specific phospholipase D1)
- GREM1 (gremlin 1, DAN family BMP antagonist)
- HPSE (heparanase)
- ITGB1BP1 (integrin subunit beta 1 binding protein 1)
- JMJD6 (jumonji domain containing 6, arginine demethylase and lysine hydroxylase)
- LOC100856339 (phosphatidylinositol 3-kinase regulatory subunit gamma)
- MIA3 (MIA SH3 domain ER export factor 3)
- MICALL1 (MICAL like 1)
- NAXE (NAD(P)HX epimerase)
- NOTCH2 (notch receptor 2)
- NPR2 (natriuretic peptide receptor 2)
- NRARP (NOTCH regulated ankyrin repeat protein)
- PACSIN2 (protein kinase C and casein kinase substrate in neurons 2)
- PDGFRA (platelet derived growth factor receptor alpha)
- PGF (placental growth factor)
- PRCP (prolylcarboxypeptidase)
- PTK2B (protein tyrosine kinase 2 beta)
- RECK (reversion inducing cysteine rich protein with kazal motifs)
- RNF213 (ring finger protein 213)
- SEMA3E (semaphorin 3E)
- SFRP2 (secreted frizzled related protein 2)
- SRF (serum response factor)
- TCF21 (transcription factor 21)
- THBS1 (thrombospondin 1)
- VEGFB (vascular endothelial growth factor B)
- VEGFC (vascular endothelial growth factor C)
- VEGFD (vascular endothelial growth factor D)

GO term: angiogenesis
Blood vessel formation when new vessels emerge from the proliferation of pre-existing blood vessels.
Identifier: GO:0001525
Synonyms: blood vessel formation from pre-existing blood vessels
Parent terms: is a anatomical structure formation involved in morphogenesis; part of blood vessel morphogenesis
Child terms with annotated genes: branching involved in blood vessel morphogenesis (8); sprouting angiogenesis (38); angiogenesis involved in wound healing (8); angiogenesis involved in coronary vascular morphogenesis (1); glomerular capillary formation (5)
